acetylcholine receptor binding (GO:0033130)
Rattus norvegicus, miEAA, GO Annotations indirect mature

microRNAs (1):
rno-miR-195-5p
